phosphatidylinositol-4,5-bisphosphate 4-phosphatase activity
Homo sapiens, Gene Ontology annotations

Catalysis of the reaction: 1-phosphatidyl-1D-myo-inositol 4,5-bisphosphate + H2O = 1-phosphatidyl-1D-myo-inositol 3-phosphate + phosphate.

Identifier: GO:0034597
Synonyms: 1-phosphatidyl-1D-myo-inositol-4,5-bisphosphate 4-phosphohydrolase activity; phosphatidyl-myo-inositol-4,5-bisphosphate 4-phosphohydrolase activity
Parent terms: is a phosphatidylinositol phosphate 4-phosphatase activity; is a phosphatidylinositol-4,5-bisphosphate phosphatase activity
Aspect: molecular function
Evidence codes: IBA biological aspect of ancestor; IDA direct assay; IEA electronic annotation; TAS traceable author statement

Genes annotated directly (2):
- PIP4P1 (phosphatidylinositol-4,5-bisphosphate 4-phosphatase 1): enables, IDA PMID:16365287; TAS; IEA; IBA
- PIP4P2 (phosphatidylinositol-4,5-bisphosphate 4-phosphatase 2): enables, IDA PMID:16365287; IEA; IBA
